# BIOCARTA_PCAF_PATHWAY

Organism: Mus musculus
Source: MSigDB 2026.2.Mm, BioCarta pathways

The information-processing pathway at the IFN-beta enhancer

Members (9):
- Atf2 (activating transcription factor 2)
- Irf1 (interferon regulatory factor 1)
- Crebbp (CREB binding protein)
- Nfkb1 (nuclear factor of kappa light polypeptide gene enhancer in B cells 1, p105)
- Rela (Rela proto-oncogene, NFKB subunit)
- Hmgb1 (high mobility group box 1)
- Irf3 (interferon regulatory factor 3)
- Kat2b (K(lysine) acetyltransferase 2B)
- Jun (Jun proto-oncogene, AP-1 transcription factor subunit)
